# PPP1R9A

Organism: Homo sapiens
Source: miEAA, miRTarBase mature

microRNAs (5):
hsa-miR-3121-3p, hsa-miR-33a-5p, hsa-miR-335-5p, hsa-miR-181a-5p, hsa-miR-130b-3p
